Organism: Sus scrofa
Source: Gene Ontology annotations
Aspect: biological process
Evidence codes: IBA biological aspect of ancestor; IEA electronic annotation

Genes annotated directly (4):
- ABHD12 (abhydrolase domain containing 12, lysophospholipase): involved in, IEA
- PLA2G4B (phospholipase A2 group IVB): involved in, IBA; IEA
- PLA2G4D (phospholipase A2 group IVD): involved in, IBA; IEA
- PRDX6 (peroxiredoxin 6): involved in, IEA

Genes annotated directly: involved in, IBA (5):
GDPD3, PLA2G4F, PLA2G4E, GPCPD1, GDPD1

Further genes annotated to more specific terms (11):
ABHD12B, PNPLA7, PLA2G5, ABHD16A, PNPLA8, PLA2G6, PLA2G15, SYNJ1, ENPP2, PLA2G10, ABHD16B

GO term: glycerophospholipid catabolic process
The chemical reactions and pathways resulting in the breakdown of glycerophospholipids, any derivative of glycerophosphate that contains at least one O-acyl, O-alkyl, or O-alkenyl group attached to the glycerol residue.
Identifier: GO:0046475
Synonyms: glycerophospholipid breakdown; glycerophospholipid catabolism; glycerophospholipid degradation; phosphoglyceride catabolic process; phosphoglyceride catabolism
Parent terms: is a glycerophospholipid metabolic process; is a phospholipid catabolic process; is a glycerolipid catabolic process
Child terms with annotated genes: phosphatidylserine catabolic process (4); phosphatidylinositol catabolic process (1); phosphatidylcholine catabolic process (8); phosphatidylethanolamine catabolic process (2); platelet activating factor catabolic process (1); 1-phosphatidyl-1D-myo-inositol 4,5-bisphosphate catabolic process (1)
